Organism: Mus musculus
Source: miEAA, NPInter precursor

microRNAs (2):
- mmu-mir-21a
- mmu-mir-34a

microRNA set: NONMMUG022274
